trachea
Homo sapiens, Harmonizome dataset GeneRIF Biological Term Annotations

1: The cartilaginous and membranous tube descending from the larynx and branching into the right and left main bronchi. It is kept patent by a series of about twenty transverse horseshoe-shaped cartilages. Called also windpipe. 2: One of a system of minute tubes ramifying throughout the body of a terrestrial arthropod and delivering air to the tissues. Called also tracheal tubule. (BRENDA Tissue and Enzyme Source Ontology, BTO_0001388)

Set type: biological term
Association: gene-biological term associations from literature-supported statements describing functions of genes
Measurement: association by literature curation

Genes (5):
- CES3 (carboxylesterase 3)
- EPCAM (epithelial cell adhesion molecule)
- FLT3LG (fms related receptor tyrosine kinase 3 ligand)
- HAVCR1 (hepatitis A virus cellular receptor 1)
- SEMG2 (semenogelin 2)
